Disease: Tangier disease
Species: Xenopus laevis
Database: Alliance of Genome Resources disease annotations
Description: A hypolipoproteinemia that is characterized by markedly reduced levels of plasma high density lipoproteins resulting in tissue accumulation of cholesterol esters and that has material basis in homozygous or compound heterozygous mutation in the ABCA1 gene on chromosome 9q31.
Identifier: DOID:1388
Synonyms: A-alphalipoprotein neuropathies; A-alphalipoprotein Neuropathy; Alpha High Density Lipoprotein Deficiency Disease; analphalipoproteinemia; Analphalipoproteinemias; Cholesterol Thesaurismoses
Parent terms: is a polyneuropathy; is a Hypoalphalipoproteinemias
Evidence codes: IEA electronic annotation

Associated genes (2):
- abca1.L (ATP binding cassette subfamily A member 1 L homeolog): implicated via orthology, IEA based on ABCA1 (Hsa)
- abca1.S (ATP binding cassette subfamily A member 1 S homeolog): implicated via orthology, IEA based on ABCA1 (Hsa)
